Gene-disease associations from all sources, text mining included, DisGeNET
Organism: Homo sapiens
Each line gives the genes, then the name.

SLC35A1, HPS6, HPS3, HPS4 -> Abnormal platelet granules
MYH9 -> Abnormal platelet shape
MAN1B1 -> Abnormal position of hair whorl
KIF23 -> Abnormal proerythroblast morphology
FAS, FASLG, CASP10, PRKCD, RASGRP1 -> Abnormal proportion of CD4 T cells
TMEM199 -> Abnormal protein N-linked glycosylation
COG4, TMEM199 -> Abnormal protein O-linked glycosylation
ATRX, DAXX -> Abnormal pulmonary valve cusp morphology
B3GLCT -> Abnormal pulmonary vein morphology
MAGEL2, SH3TC2 -> Abnormal pupillary light reflex
RANBP2 -> Abnormal putamen morphology
COQ7 -> Abnormal renal corticomedullary differentiation
HLA-DRB1, BTNL2 -> Abnormal reproductive system morphology
DNAH5, DNAI1, DNAAF2, DNAH7, CCDC103 -> Abnormal respiratory motile cilium morphology
FREM1 -> Abnormal respiratory system morphology
TXNRD2, RBM28 -> Abnormal response to ACTH stimulation test
TAF1 -> Abnormal sacral segmentation
HLA-DRB1, IRF6, OGDH, GRHL3, NOD2 -> Abnormal salivary gland morphology
CLCNKB -> Abnormal sclera morphology
NR5A1, SOX9, SRY, TOE1 -> Abnormal scrotal rugation
FLVCR1 -> Abnormal sensory nerve conduction velocity
TP53 -> Abnormal serum dehydroepiandrosterone level
SP110, STAT1 -> Abnormal serum interferon-gamma level
FGFR2, ARID2 -> Abnormal shape of the frontal region
NFKB2 -> Abnormal size of pituitary gland
RAC1 -> Abnormal size of the palpebral fissures
SEMA3E, SRCAP, CHD7 -> Abnormal soft palate morphology
AIFM1, DIAPH3 -> Abnormal speech discrimination
DCAF17 -> Abnormal sperm development
ATM, LHB, DCAF17, CATSPER2, STRC -> Abnormal spermatogenesis
GSN, RARB, STRA6 -> Abnormal spleen morphology
CTNNB1, ADNP, PACS1, TUBB2B -> Abnormal temper tantrums
GDF3, GDF6 -> Abnormal temporal bone morphology
GBA2 -> Abnormal tendon morphology
HEXA, POLG, TWNK, TANGO2 -> Abnormal thalamic MRI signal intensity
USP9X -> Abnormal thyroid hormone level
ACTL6B -> Abnormal timing of pattern reversal visual evoked potentials
GLMN, ADNP -> Abnormal trachea morphology
FLII, DEAF1, RAI1, IQSEC2 -> Abnormal tracheobronchial morphology
SLC30A10 -> Abnormal transferrin saturation
